Relations of Homo sapiens TDRD3 in MSigDB transcription factor motif sets, through Pathway Commons

TDRD3 has its expression controlled by ELK1; TP53; ZEB1.